Organism: Homo sapiens
Source: Harmonizome dataset GeneSigDB Published Gene Signatures
Set type: PubMedID
Association: gene-PubMedID associations by PubMedID of publication reporting gene signature
Measurement: association by data aggregation

Genes (32):
- ANXA13 (annexin A13)
- HHAT (hedgehog acyltransferase)
- IGFBP7 (insulin like growth factor binding protein 7)
- PTP4A1 (protein tyrosine phosphatase 4A1)
- SPATA18 (spermatogenesis associated 18)
- FDXR (ferredoxin reductase)
- FAS (Fas cell surface death receptor)
- GDF15 (growth differentiation factor 15)
- CDKN1A (cyclin dependent kinase inhibitor 1A)
- GADD45A (growth arrest and DNA damage inducible alpha)
- AEN (apoptosis enhancing nuclease)
- RRM2B (ribonucleotide reductase regulatory TP53 inducible subunit M2B)
- ALOX5 (arachidonate 5-lipoxygenase)
- ZMAT3 (zinc finger matrin-type 3)
- HSPA4L (heat shock protein family A (Hsp70) member 4 like)
- SULF2 (sulfatase 2)
- TRIM22 (tripartite motif containing 22)
- DDB2 (damage specific DNA binding protein 2)
- TFDP1 (transcription factor Dp-1)
- PTPRN2 (protein tyrosine phosphatase receptor type N2)
- TNFRSF10B (TNF receptor superfamily member 10b)
- PHLDA3 (pleckstrin homology like domain family A member 3)
- TIGAR (TP53 induced glycolysis regulatory phosphatase)
- DCP1B (decapping mRNA 1B)
- RETREG1 (reticulophagy regulator 1)
- TP53INP1 (tumor protein p53 inducible nuclear protein 1)
- GSN (gelsolin)
- BAX (BCL2 associated X, apoptosis regulator)
- CYP4F2 (cytochrome P450 family 4 subfamily F member 2)
- PSTPIP2 (proline-serine-threonine phosphatase interacting protein 2)
- BBC3 (BCL2 binding component 3)
- RPS27L (ribosomal protein S27 like)

Gene list: 19190338-Table1
Study: PMID:19190338
Link: http://genesigdb.org/genesigdb/signaturedetail.jsp?signatureId=19190338-Table1
